SERHL (Homo sapiens): relations recorded in MSigDB transcription factor motif sets

SERHL has its expression controlled by IRF1; STAT1; STAT2.